Set: PE(18:3(9Z,12Z,15Z)/18:4(6Z,9Z,12Z,15Z))
Species: Homo sapiens
Database: Harmonizome dataset HMDB Metabolites of Enzymes
Link: http://www.hmdb.ca/metabolites/HMDB09162
Set type: metabolite
Association: protein-metabolite associations by manual literature curation
Measurement: association by literature curation

Genes (42):
- ABHD4 (abhydrolase domain containing 4, N-acyl phospholipase B)
- ATP10A (ATPase phospholipid transporting 10A (putative))
- ATP10B (ATPase phospholipid transporting 10B (putative))
- ATP10D (ATPase phospholipid transporting 10D (putative))
- ATP11A (ATPase phospholipid transporting 11A)
- ATP11B (ATPase phospholipid transporting 11B (putative))
- ATP11C (ATPase phospholipid transporting 11C (ATP11C blood group))
- ATP8A1 (ATPase phospholipid transporting 8A1)
- ATP8A2 (ATPase phospholipid transporting 8A2)
- ATP8B1 (ATPase phospholipid transporting 8B1)
- ATP8B2 (ATPase phospholipid transporting 8B2)
- ATP8B3 (ATPase phospholipid transporting 8B3)
- ATP8B4 (ATPase phospholipid transporting 8B4 (putative))
- ATP9A (ATPase phospholipid transporting 9A)
- CEPT1 (choline/ethanolamine phosphotransferase 1)
- NAPEPLD (N-acyl phosphatidylethanolamine phospholipase D)
- PEBP1 (phosphatidylethanolamine binding protein 1)
- PEBP4 (phosphatidylethanolamine binding protein 4)
- PEMT (phosphatidylethanolamine N-methyltransferase)
- PISD (phosphatidylserine decarboxylase)
- PLA2G10 (phospholipase A2 group X)
- PLA2G12B (phospholipase A2 group XIIB)
- PLA2G1B (phospholipase A2 group IB)
- PLA2G2D (phospholipase A2 group IID)
- PLA2G2E (phospholipase A2 group IIE)
- PLA2G2F (phospholipase A2 group IIF)
- PLA2G3 (phospholipase A2 group III)
- PLA2G4A (phospholipase A2 group IVA)
- PLA2G4B (phospholipase A2 group IVB)
- PLA2G5 (phospholipase A2 group V)
- PLA2G6 (phospholipase A2 group VI)
- PLD1 (phospholipase D1)
- PLD2 (phospholipase D2)
- PLD3 (phospholipase D family member 3)
- PLD4 (phospholipase D family member 4)
- PLSCR1 (phospholipid scramblase 1)
- PLSCR2 (phospholipid scramblase 2)
- PLSCR3 (phospholipid scramblase 3)
- PLSCR4 (phospholipid scramblase 4)
- PLSCR5 (phospholipid scramblase family member 5)
- PLTP (phospholipid transfer protein)
- SELENOI (selenoprotein I)
